Organism: Mus musculus
Source: miEAA, GO Annotations indirect mature

microRNAs (4):
mmu-miR-24-3p, mmu-miR-19b-3p, mmu-miR-301b-3p, mmu-miR-324-3p

microRNA set: dopamine neurotransmitter receptor activity (GO:0004952)
